colonic disease
Homo sapiens, Alliance of Genome Resources disease annotations

A intestinal disease located in the colon.

Identifier: DOID:5353
Synonyms: colon disorder; colonic diseases
Parent terms: is a intestinal disease
Child terms with annotated genes: colitis (154); intestinal pseudo-obstruction (14); functional diarrhea (1); megacolon (29); diverticulitis of colon (2); functional colonic disease (20); Colonic Diverticulosis (2); Colorectal Neoplasms (528)
Further genes annotated only to more specific terms: 651
Evidence codes: IAGP association of genotype and phenotype; IDA direct assay; IEA electronic annotation; IEP expression pattern; IMP mutant phenotype

Associated genes (65):
- FAS (Fas cell surface death receptor): marker via orthology, IEA based on Fas (Rno)
- PPP1R9B (protein phosphatase 1 regulatory subunit 9B): marker, IEP PMID:23729363
- FOS (Fos proto-oncogene, AP-1 transcription factor subunit): marker, IEP PMID:9781601 | implicated, IMP PMID:21344377
- IL6 (interleukin 6): marker via orthology, IEA based on Il6 (Rno)
- DNMT3B (DNA methyltransferase 3 beta): implicated, IAGP PMID:18662374; IAGP PMID:19843671
- GHR (growth hormone receptor): implicated, IAGP PMID:19864451
- COL18A1 (collagen type XVIII alpha 1 chain): implicated via orthology, IEA based on Col18a1 (Rno)
- CCL2 (C-C motif chemokine ligand 2): implicated, IDA PMID:16224495
- MIR20A (microRNA 20a): marker, IEP PMID:30589041
- SAV1 (salvador family WW domain containing protein 1): implicated via orthology, IEA based on Sav1 (Mmu)
- F7 (coagulation factor VII): marker, IEP PMID:22166631
- PTGS2 (prostaglandin-endoperoxide synthase 2): implicated via orthology, IEA based on Ptgs2 (Rno)
- MMP9 (matrix metallopeptidase 9): implicated via orthology, IEA based on Mmp9 (Rno) | marker via orthology, IEA based on Mmp9 (Rno)
- SOD2 (superoxide dismutase 2): implicated, IAGP PMID:11836586
- KDM4B (lysine demethylase 4B): marker, IEP PMID:22345654
- MMP1 (matrix metallopeptidase 1): implicated, IAGP PMID:11489811
- RUNX3 (RUNX family transcription factor 3): implicated, IDA PMID:15386381; IAGP PMID:16080503
- MRE11 (MRE11 double strand break repair nuclease): implicated, IAGP PMID:11850399
- TYMS (thymidylate synthetase): marker via orthology, IEA based on Tyms (Rno)
- BRAF (B-Raf proto-oncogene, serine/threonine kinase): implicated, IAGP PMID:18098337
- TGFB2 (transforming growth factor beta 2): implicated, IDA PMID:22532293
- POLE (DNA polymerase epsilon, catalytic subunit): implicated, IAGP PMID:30086056
- CDKN2A (cyclin dependent kinase inhibitor 2A): marker via orthology, IEA based on Cdkn2a (Rno)
- CAD (carbamoyl-phosphate synthetase 2, aspartate transcarbamylase, and dihydroorotase): marker via orthology, IEA based on Cad (Rno)
- NAP1L1 (nucleosome assembly protein 1 like 1): marker, IEP PMID:12384809
- KRAS (KRas proto-oncogene, GTPase): implicated, IAGP PMID:23640097
- SPINT1 (serine peptidase inhibitor, Kunitz type 1): marker, IEP PMID:16820046
- PDCD1 (programmed cell death 1): marker via orthology, IEA based on Pdcd1 (Rno)
- DNMT1 (DNA methyltransferase 1): implicated via orthology, IEA based on Dnmt1 (Rno)
- MET (MET proto-oncogene, receptor tyrosine kinase): marker, IEP PMID:9815967
- MAPK8 (mitogen-activated protein kinase 8): implicated, IDA PMID:18460448 | marker, IEP PMID:17591974
- ERCC1 (ERCC excision repair 1, endonuclease non-catalytic subunit): implicated, IAGP PMID:24531312; IAGP PMID:16144923
- MBD4 (methyl-CpG binding domain 4, DNA glycosylase): implicated, IAGP PMID:19469655 | marker, IEP PMID:18097604
- MAPK3 (mitogen-activated protein kinase 3): marker, IEP PMID:10323886
- PLAU (plasminogen activator, urokinase): marker, IEP PMID:3884145 | implicated, IDA PMID:19214512
- MMP3 (matrix metallopeptidase 3): implicated, IAGP PMID:17125518
- PIK3R3 (phosphoinositide-3-kinase regulatory subunit 3): marker, IEP PMID:21978709
- HDAC2 (histone deacetylase 2): implicated, IAGP PMID:16642021 | marker, IEP PMID:23724067
- ABCE1 (ATP binding cassette subfamily E member 1): marker, IEP PMID:22294766
- GSTM1 (glutathione S-transferase mu 1): implicated, IAGP PMID:23946381
- ALB (albumin): marker, IEP PMID:16965244
- MMP2 (matrix metallopeptidase 2): marker via orthology, IEA based on Mmp2 (Rno)
- ITIH4 (inter-alpha-trypsin inhibitor heavy chain 4): marker via orthology, IEA based on Itih4 (Rno)
- POLD1 (DNA polymerase delta 1, catalytic subunit): implicated, IAGP PMID:30086056
- KDM5B (lysine demethylase 5B): implicated, IDA PMID:23354547
- APC (APC regulator of Wnt signaling pathway): implicated via orthology, IEA based on Apc (Rno)
- HNRNPH1 (heterogeneous nuclear ribonucleoprotein H1): marker, IEP PMID:21194727
- SULT1A1 (sulfotransferase family 1A member 1): implicated, IAGP PMID:11692076
- MAPK1 (mitogen-activated protein kinase 1): marker, IEP PMID:10323886
- SNRPF (small nuclear ribonucleoprotein polypeptide F): marker, IEP PMID:23799036
- IL21 (interleukin 21): marker, IEP PMID:28483840
- XDH (xanthine dehydrogenase): marker via orthology, IEA based on Xdh (Rno)
- EHMT2 (euchromatic histone lysine methyltransferase 2): implicated, IAGP PMID:19843671
- MEN1 (menin 1): implicated via orthology, IEA based on Men1 (Rno)
- HNRNPA1 (heterogeneous nuclear ribonucleoprotein A1): marker, IEP PMID:21194727
- JAK3 (Janus kinase 3): marker via orthology, IEA based on Jak3 (Rno)
- HIF1A (hypoxia inducible factor 1 subunit alpha): implicated, IDA PMID:21812995
- GSK3B (glycogen synthase kinase 3 beta): marker, IEP PMID:23389968 | implicated, IDA PMID:23729362; IMP PMID:23729362
- BCL2 (BCL2 apoptosis regulator): marker via orthology, IEA based on Bcl2 (Rno)
- PMS2 (PMS1 homolog 2, mismatch repair system component): implicated, IAGP PMID:10763829
- CCNE1 (cyclin E1): marker via orthology, IEA based on Ccne1 (Rno)
- NOD2 (nucleotide binding oligomerization domain containing 2): implicated, IAGP PMID:20223031
- CA12 (carbonic anhydrase 12): marker, IEP PMID:15849821
- MYC (MYC proto-oncogene, bHLH transcription factor): implicated via orthology, IEA based on Myc (Rno)
- F5 (coagulation factor V): marker via orthology, IEA based on F5 (Rno)

Shown not to apply (1):
- GSTM1 : not implicated, IAGP PMID:8824506
